Organism: Saccharomyces cerevisiae S288C
Source: Saccharomyces Genome Database phenotype annotations

Genes whose perturbation gives this phenotype (1):
- GUK1 (guanylate kinase): reduction of function, classical genetics PMID:11063676

Phenotype: resistance to chemicals: increased (8-azaguanine)
Parent terms: is a resistance to chemicals: increased
